Organism: Saccharomyces cerevisiae S288C
Source: Alliance of Genome Resources disease annotations
Evidence codes: IEA electronic annotation

Associated genes (1):
- CCH1 (calcium channel protein CCH1): implicated via orthology, IEA based on SCN3A (Hsa)

Disease: familial focal epilepsy with variable foci 4
A familial focal epilepsy with variable foci that is characterized by onset of focal seizures in the first years of life and that has material basis in heterozygous mutation in the SCN3A gene on chromosome 2q24.
Identifier: DOID:0081424
Synonyms: FFEVF4
Parent terms: is a familial focal epilepsy with variable foci
